Disease: myasthenia gravis
Species: Caenorhabditis elegans
Database: Alliance of Genome Resources disease annotations
Description: An autoimmune disease of the nervous system that has material basis in antibodies to acetylcholine receptors at the neuromuscular junction, has symptom ptosis, has symptom diplopia, has symptom dysphagia, has symptom dysarthria, has symptom muscle weakness and has symptom shortness of breath.
Identifier: DOID:437
Synonyms: generalized myasthenia gravis
Parent terms: is a autoimmune disease of musculoskeletal system; is a autoimmune disease of peripheral nervous system; is a neuromuscular junction disease
Child terms with annotated genes: congenital myasthenic syndrome 6 (1)
Evidence codes: IEA electronic annotation

Associated genes (15):
- cpl-1 (Cathepsin L-like): marker via orthology, IEA based on Ctsl (Rno)
- rpy-1 (43 kDa receptor-associated protein of the synapse homolog): marker via orthology, IEA based on Rapsn (Rno)
- arx-7 (Actin-related protein 2/3 complex subunit 5): marker via orthology, IEA based on Arpc5 (Rno)
- gar-3 (Muscarinic acetylcholine receptor gar-3): implicated via orthology, IEA based on CHRM1 (Hsa)
- C46H11.3 (putative actin-related protein 2/3 complex subunit 5): marker via orthology, IEA based on Arpc5 (Rno)
- ace-3 (Carboxylic ester hydrolase): implicated via orthology, IEA based on ACHE (Hsa)
- ace-1 (Acetylcholinesterase 1): implicated via orthology, IEA based on ACHE (Hsa)
- unc-63 (Acetylcholine receptor subunit alpha-type unc-63): implicated via orthology, IEA based on CHRNA1 (Hsa)
- ptpn-22 (Protein-tyrosine-phosphatase): implicated via orthology, IEA based on PTPN22 (Hsa)
- ace-4 (Carboxylic ester hydrolase): implicated via orthology, IEA based on ACHE (Hsa)
- lev-8 (AcetylCholine Receptor): implicated via orthology, IEA based on CHRNA1 (Hsa)
- unc-38 (Acetylcholine receptor subunit alpha-type unc-38): implicated via orthology, IEA based on CHRNA1 (Hsa)
- cest-2.3 (Carboxylesterase type B domain-containing protein): implicated via orthology, IEA based on ACHE (Hsa)
- acr-8 (AcetylCholine Receptor): implicated via orthology, IEA based on CHRNA1 (Hsa)
- hlh-1 (Myoblast determination protein 1 homolog): marker via orthology, IEA based on Myog (Rno)

Further genes annotated to more specific terms (1):
cha-1
